Gene list: pontine nuclei, right
Species: Homo sapiens
Database: Harmonizome dataset Allen Brain Atlas Adult Human Brain Tissue Gene Expression Profiles
Set type: tissue
Association: gene-tissue associations by differential expression of gene across tissues
Measurement: gene expression by microarray

High expression (1514):
NOXO1, SPHK1, SIGLEC10, FILIP1L, FAM43A, RHOV, ELMO3, INPP5F, IRX1, CD8B, EME1, KCNC4, TFRC, THBS1, DPP6, CDH7, MESP2, TOM1, FHOD3, RFLNA, ATP1B1, DHRS7, IL1RAPL2, TBC1D8, HOXA3,
KRTAP21-2, TMEM191A, FAM225A, NDST4, EPDR1, TMEM120A, RAB6A, KCNS3, CDCA5, PDCD6IP, CCDC184, LOXL2, CFAP36, MFNG, FAM225B, TRADD, PTPN20, REEP5, ELOVL4, SEMA3A, BEND6, SLC43A2, NXPH2, GBP6, NTPCR,
CCNB1, HOXA4, CITED2, EGFLAM, GRIK1, R3HCC1, MTMR4, CHST8, ADAM33, WHRN, PRSS2, ZC3H12D, CRTAC1, ABTB3, KLK10, RNF175, SDK2, GLS, LINC02381, SIPA1L2, ESRRG, SDR16C5, MAP6, MIR100HG, MAPK8,
LINC00205, YWHAG, DENND1C, SLC9B2, DMKN, MYBL1, H1-0, AQP3, LOC440461, LRP11, IRX2, IGFBP1, ARHGAP24, RERG, EFR3A, KRT18P65, LGI1, TMEM191C, FEN1, KRT18, TINAG, BMP5, SYN3, BLVRA, MOCOS,
CD83, RASGEF1B, SYT10, PDHX, NSF, SPTAN1, MPP1, KRT18P55, MFSD6, THSD7B, NRSN1, EFHD2, ACAT2, GULP1, PALM3, CD99L2, BARHL1, RETREG1, NGRN, ZMAT3, CNIH1, MYC, FANCL, VEPH1, SEC14L4,
XXYLT1, OXR1, SPAG1, GRM8, LYPD5, TXN, CHD6, PRSS23, TMEM117, TMEM74B, SLC24A4, IMPG2, CLTB, RTN3, INGX, BMP2, ROBO2, AIDA, LOC729739, DOK3, ARL6IP5, ARL2BP, GPRASP3, CHST4, TLL2,
PGP, CYP26B1, PRPSAP1, RINL, MLLT11, AQP11, SMIM3, AOX1, TNIP3, BICDL2, FASTKD2, UST, CTXN3, CARD10, PGM3, STEAP3, NAPG, STX1B, PLS1, GADD45A, CADPS, GGH, FAM8A1, AKAP6, RHOF,
CD163L1, BDKRB2, MVK, PLPP4, LYSMD2, RFPL1, C11orf96, PF4V1, LIMK1, LOC284072, AP1S2, CPEB3, EPCIP, RIGI, KLF7, LOC389705, SPOCK2, CYP3A7, VPS4A, SLFN11, HS3ST4, ATP1A3, CAPN12, PTPRU, ARL4C,
CUBN, KCNQ5, DPY19L1, PLA2G3, BAALC-AS2, EPHA3, TIMCCP1, TRAPPC3L, ELMO1, VAV1, PRPF40B, ADSS2, LOC342541, ST8SIA4, NHLRC1, ECT2, RGS6, HCRTR2, TMEM245, UGP2, CCT6A, GLYATL1, TSPAN2, LY9, ESYT1,
EPS8, NAA80, LOC126170, CIB3, PLA2G7, STXBP1, UCHL5, OR5T3, PRSS56, DGKG, HYAL3, GPAT3, SIX4, STK39, MS4A7, METTL21A, SH3BGRL2, PPP2R5D, WBP2, FAM13B, ZMAT4, MRPL48, CYP11A1, KCNK15, GPC5,
GCOM1, TOMM20, MAD2L1BP, GNL3, HYOU1, SEC31A, CHRM2, PITPNA, BEAN1, NRG1, RSPO4, PIK3CB, PACSIN2, PGBD4, CBLN2, CDS1, FUOM, LINC00652, VAPA, REEP4, EIF4BP3, GPR176, SDCBP, CRACD, LOC100130938,
C8orf34, SERPINA1, DSTN, SNTG2, LIAT1, TTC9C, SCN1A, LSG1, MIS18BP1, MSX2P1, ARMH4, FAM3B, HDHD2, GOT1, TBC1D30, ODAD3, CLTC, MAGED2, SLC4A8, SYT15, UBASH3B, SPNS3, KCNK3, DTX4, RAB6D,
RASGRP1, FKBP4, MIR4435-2HG, RTN4, OR2T5, LOC729680, NDUFAF4, COLGALT2, SOX7, BNIP3, NDRG4, LRP5L, RUFY3, NPEPPS, GFER, BCAP31, CPNE9, MAGEE1, ANGPTL6, MPI, FECH, TUBB7P, PLBD2, HM13, MAPK8IP2,
ANXA3, INA, SRPRA, ROPN1L, USH1C, FAM86C2P, ARHGEF16, DLEU1, MGAT5, PCP4L1, SERGEF, MTIF2, IGFBP6, PODXL2, FHAD1, PCSK5, LINC00339, THEMIS2, SLC10A3, AKR1B1, FAM199X, LOC402644, QRFPR, OR13C2, IDH3G,
LOC646050, OXCT2, LOC643997, GOT2, BBS7, IGLON5, PPM1L, KANK4, PSMC1, FASTKD5, CFAP92, KCNH2, GBP2, GTF2H3, LRPPRC, BMERB1, SCIN, KIF3C, GALNT2, SULF2, HECTD3, SEMA3C, KLHL35, DENND4B, CFAP221,
RUSC1, EHF, ZDHHC3, OTULINL, LOC100240734, SLC17A6, SLC23A2, TNFRSF12A, IKZF1, TRIM37, CDKN3, NDUFB1, FBXO28, ATG2B, AKTIP, LINC02693, CCDC137, CHGB, APOL4, GLB1L2, MTX3, PAQR5, PKM, TIGD7, TPBG,
EID2, FAM201A, GCHFR, INO80B, SNAP91, CRYBA2, OGFRL1, DSTNP3, DQX1, ACSM2A, LOC729313, TMEM169, TPTE2P3, B3GALT4, UNC5C, UBE2O, ADAMTSL2, RTL8C, AUNIP, FLJ12825, SYNJ1, TBCC, FAM135B, PI4K2A, HSBP1L1,
ACOT7, NAPB, CD247, CLSTN2, WDR37, AAK1, NKAPL, CLEC2L, F8, CYTOR, ATP13A2, CPTP, MED11, HEATR5B, LOC727803, VASH2, BLTP3B, ISY1, CAPN1, LOC100287852, ATP6V1E1, GPCPD1, BLOC1S3, IMMT, APC,
TRIM58, SLC24A2, SH3BGR, LOC100130746, PLAAT1, ZNF503, PAK4, C2CD4B, RWDD2B, FIBP, RAB11FIP5, PARPBP, MAB21L2, SLC49A3, EBPL, NLRP1, NFIL3, MAGEB2, RNPS1, TTBK2, RPH3AL, LIG1, NDRG3, FOXP4, WDR7,
GPRASP2, PMPCB, CXCL17, AP3M2, PNPLA6, PCDH12, C17orf75, XPNPEP2, SLC2A6, LYLDT1, ST8SIA2, NABP1, KRTAP5-2, SLC12A1, ZNF319, ARTN, UBAP1, IRX2-DT, KCNJ4, CKAP4, RTL8A, APOL1, SERINC1, HMOX2, TK2,
SERPINB9P1, GBP5, PHLPP2, TUBA1B, CREB3L3, KPNA6, CCDC92, UBQLN1, PPIAP26, COL21A1, MRPL52, KISS1R, JOSD2, HPF1, MARVELD3, PEPD, NFU1, LY96, GPR63, PINX1, ITGAL, PABPC1L2A, LDHD, STIM2, OR2L13,
VPS8, CACNA1I, FAM110A, CSDE1, CDHR1, ISG15, DYNC1H1, HOXA5, NFKBIZ, SLC25A32, LOC284912, BICRA, CCT6A2P, BAAT, FLOT2, CASC15, SNPH, CFAP161, ISCU, CNTNAP5, MAP7D2, PPIA, FZD6, FN3K, HS3ST5,
SIGLEC6, ZDHHC6, UCN3, EPN3, GTF2E1, MYG1, LOC344967, LOC390760, TUBB4B, APOL2, CFAP184, TSFM, CKS2, IGF1, FER1L4, OS9, BCAT1, RNF14, INTS5, FLOT1, TUBA3D, SLC16A6, AFG3L2, TIMCC, RNFT2,
TUBB3, RAB6C, SANBR, ZNF641, LOC645181, VPS35, FAM161B, THBD, RIMKLA, SEMA7A, UNC13C, PRR13, LGALS1, INSL3, ACTR10, PAX8-AS1, MAN1B1-DT, DDB1, RCCD1, SLC12A6, CPLX1, MCF2L-AS1, CTHRC1, SGPP2, ANKRD7,
LIPN, MAP1B, ATMIN, PCYT2, PARD6G, VAPB, ALDOA, KPRP, OR2AG2, CTSZ, TOMM40, COL14A1, R3HDML, PPIP5K2, DDIT4L, NOB1, CHORDC1, FITM2, NARS1, BTBD18, DYSF, RAD51, APIP, SH2D2A, ASB5,
MADCAM1, TCAF2, SEMA3D, GATD3, BLVRB, LOC439951, MYOD1, LOC728743, PIGW, COPA, GPR132, RAB5B, NKAIN1, METTL15, DNAJA3, FAM174A, TMEM33, TNIP1, CLASP1, COPG1, CCDC69, MBD3L3, ATP5MC3, HOXB4, RXRG,
FOXD4L4, MASTL, LDLRAD2, SLC25A22, HOXB3, MAP2K4, ZC3H3, FAM193B, ZNF205, FCHSD1, RNMT, CCNDBP1, CALB2, SYCE1L, ATP6V1B2, XRCC5, TAFA1, PCYT1B, NCOA7, CENPU, TSKU, OPA3, CS, RP9P, LPAL2,
PRKACG, UBLCP1, CRBN, GLRX2, SAMD5, CAB39, KIZ, LOC400553, AKR1B10P1, MCF2, NAP1L1, RFPL3, DYRK4, SLC4A3, MYPOP, SKAP1, CCDC152, HCN2, C6orf141, NHERF2, ANXA6, CCDC40, ANKRD65, OGDH, PRR29,
SPTB, ADGRD2, PABPC1L2B, BEND5, TNFAIP2, LSAMP, MTLN, NRN1L, PSMC1P4, GPR142, MRPS9, HEATR5A, FAM163A, LOC643201, MMP25, PRKG2, LOC729603, EMILIN1, ST13P2, NEK1, TAB3, SP6, STAR, FAM174C, ERN2,
MDN1, OSBPL5, STAC2, SLC4A9, CCDC91, PTGER4P2-CDK2AP2P2, WDR11, FGF6, HOXD3, NLRC5, PLK4, CALHM1, FERD3L, SLC25A3, EXOC3, PLEKHG4B, TCP1, HOXB2, DRD5, F5, ATP1A4, FLJ23867, FAM219A, VKORC1, MIR22HG,
HOXA2, LMLN, COX17, MTHFD2, SLC25A46, ABCC1, RNF26, CDH23, ZNF75A, REEP2, NEFL, TOMM70, DACT2, OR14C36, NAT1, ADCYAP1, CACYBP, RBM3, NOTUM, THAP8, EPB41L3, ANKRD22, MMP15, UQCRQ, STBD1,
PEX11B, SSX5, LOC100132062, L1CAM, TRIM40, FBXO16, ECM1, CFL1P1, PPIAP31, RBM34, RNPS1P1, LOC441666, CHP1, GALR3, ZNF746, C16orf78, TCHH, KRTAP19-4, PRAF2, DDX24, CYB5R5, SLIT3, OSTF1, KRT71, UBE2D3,
ZC4H2, KIF2C, MRPL1, OASL, UBE3C, POLE3, SIAH1, ADAR, MRPL21, MRGPRE, LRSAM1, ZDHHC1, STMN3, PNKD, LPIN2, TMEM243, SLC16A6P1, DEXI, ARFGEF2, UBE2NL, FOXE1, TUBB4A, RUSC1-AS1, SSC5D, PIGC,
CCDC85B, CNTNAP2, LOC100240735, HSP90AB1, VARS1, RASSF10, ERICH1, VSIG10L, ARMC5, UGT2B28, RPA3, ZNF165, PTPRD, FREY1, IGHG2, WNT11, RGS13, TPD52L2, C4orf33, LINC00515, TRIM64EP, TMPPE, PAFAH1B2, NUCB1, RCAN2,
PRDX2, OAT, RUVBL1, PDE4A, CIMAP2, MRPS15, FHIT, AARD, TBC1D19, ATP5F1EP2, VPS9D1, UBE2V2, UCK2, BHLHE23, OGDHL, FAM3C, DKK1, LIN52, MSANTD3, TNNI3, HORMAD1, LRRC72, TTC1, VAMP1, AMPH,
SEMA6A, SCO2, C15orf40, CISH, LOC728470, TTC9, PPIAL4A, FHL3, VPS50, EFR3B, ZYX, LINC00957, MAP1LC3BP1, USP6NL, FAIM2, TNFRSF10C, SLC28A1, MAEA, CHIC1, DPT, HHLA2, GRPEL1, ZFP90, PIAS2, WASHC2A,
NBPF22P, PPIAL4G, CAMTA1, PGD, MYRFL, SIGIRR, RAB20, GHITM, RDH14, AKR1B10, ACER3, SMC2, FAM167B, ENTPD3, MRPL11, NDUFS5P2, CABP7, C19orf25, SOAT2, ZC2HC1A, GATA6, PGAM1P8, GLRX3, RAP1GDS1, TEX56P,
LPCAT4, WDR45, LRBA, OR8B3, PRXL2B, PHACTR2, KBTBD2, ATP8A2, UQCRC1, BTNL9, LOC100131582, IGFLR1, SYT2, B3GAT2, BMPR2, KCNA4, PDGFA, CCRL2, ALOX12B, RPP25L, LHX3, ELAVL2, SEC23A, NFE2L1, BPIFB3,
TMEM97, PLS3, GPR156, TMTC4, RHOBTB2, PRRG4, ASAP3, POLR1A, DLG5, LAMP5, SMIM12, GLIS2, NQO2, CDT1, ARPIN, DEFB124, RPS6KA2, OAZ3, ENTREP3, DYNC1I1, PLEKHG1, CBR4, TAF4B, TRNP1, IDH3A,
AGTPBP1, KRTAP12-1, SLC9A2, S100A6, USP35, VWA5B2, IL2RB, EIF5A, VDAC2, FGF7P3, ATP5F1C, GJB3, OR52B6, SACS, ACTC1, DNAI7, DNAJC6, GOLGA2P11, EIF5A2, SCTR, FOXM1, DCTN1-AS1, AAGAB, NOC4L, NEFH,
ATP11C, NUDT12, SYAP1, SEMG1, GPR158, RELT, DUSP8P1, PCNT, SOD1, GCM1, GLB1, CCDC110, PPP1R3D, CES3, WDR70, HECW1, NPC1L1, IFTAP, FUNDC1, NOL6, ELAVL4, ACOT9, EMC10, KRTAP5-7, CXCL5,
MEFV, BLID, CREBRF, CCDC87, SLC6A16, CT47A11, PRR13P3, NPBWR1, SCGB1C1, NDUFB10, HAR1A, COX6C, MUL1, GAS6, CSE1L, OR6M1, TSHB, SAMHD1, CLPSL1, CYP2B6, EVPLL, RETNLB, SLC52A3, GRIK3, FKBPL,
JAK3, RET, SFRP1, OR2A1, ATF5, CCDC43, TSPYL5, PSMD1, LGALS8, KDM7A-DT, LOC389842, NEFM, NDUFV1, MRPS27, EIF2AK1, SKA3, UBE2L3, GARS1, SYT3, DTNB, MEAF6, HOXB6, KAZALD1, POU2AF1, NOTCH4,
EFCC1, RNF182, ALOX15B, RNF113A, MXD3, ALKBH5, PAFAH1B1, ZNF580, AP2A1, EIF3IP1, RNASEL, HSP90AA1, SMIM11, LINC00319, TNXB, SLC30A9, MGC72080, SLCO4A1, RGS8, KRTAP4-1, ATP1B3, SLC2A9, RTCA, CEACAM20, MRPL12,
KLK2, HSPA4, RNF126, ACER1, ZFPM1, DPYD, TDRD5, VAC14, C22orf46P, WDR41, GTPBP10, LOC393078, PLEC, HERC3, TTLL8, STARD10, MUC2, TLR2, FBN3, ST13, CSK, SLAMF7, OPRL1, OR10H2, EIF3H,
YPEL4, LIAS, FUT8-AS1, DPYSL2, TMEM45B, PTPN6, GYG1, IGFBP3, SLC20A2, GDI1, UTRN, SF3A2, PRCC, CCDC74B, GPAT2, RLIMP3, DNAJC22, ME3, SOS1, AKR1C1, BAG2, ATP6V0B, DEFB104A, H2AX, ARMCX3,
CPSF3, WDTC1, LOC730101, P2RX6, CHRNB2, CDHR3, STMN2, CSF3R, PRR3, LRRC27, BPIFB2, POLR2F, CD37, POLR3B, KCTD9, PLA2G10, MROH5, PCDHA3, OR2B11, LOC729164, CASKIN1, SMARCA2, PTPN22, DNAJB7, SPATA32,
SIAE, LY6G5C, TAS2R60, GPR179, RAB11A, PDE5A, MBOAT7, TMPRSS6, DEFB128, ARL1, PCMT1, SMOC2, PTF1A, LGALS14, DCAF4, SLC2A3, EXOC3L1, C3orf22, MGST3, ST3GAL6, PRKAR1A, PALM2AKAP2, LOC100132249, LDHAL6A, MYO15A,
CYSTM1, UBIAD1, CABP5, S100A10, CLPTM1L, CES1, MAP1LC3B, TUSC1, HSPA4L, SPINDOC, SOD2, COX8C, RAVER1, FTSJ3, NLRP11, CIMIP2A, BSND, QPCTL, IL6R, OR2H1, HABP4, CD69, MYBPC3, ALKAL1, NDUFS5P7,
TDH, LRRC10, TPGS2, ITGAD, HMHB1, ANKRD52, KIF21A, ATP5PDP3, LOC644762, FCGR1A, RAB11B, SPTY2D1, SOX5, COL6A6, DCTN1, EIF3I, LINC02901, AHNAK2, SRD5A1, ZNF101, CDC37, NIPSNAP3A, OR5A1, RGS5, PFDN4,
KRTAP13-4, ACBD4, SIGLEC14, LOC113230, PPBPP1, PATE3, SCIMP, HSPB1, STAU2, OR10C1, TMSB15A, GAPDH, WARS1, ZNF441, PLEKHN1, ZNF423, MPPED2, OSCAR, CELF2, TMEM191B, ARL8B, RFX5, ADD2, AJM1, HOXD11,
LOC440570, WDFY1, ABCA9, MTUS2, ARPC5L, OR10W1, TFF2, KRT9, RIOK1, ADCY8, SGO2, CLDN16, DHCR24, TCP1P3, GOLGA8EP, LIG4, RGPD8, ANKRD29, CHI3L1, LILRA6, EIF4G3, PCGF1, IFIT1, CABP2, RLIM,
PLCXD2, GAS8-AS1, TXNL1, OPRK1, GSTT1, CKAP2, BANK1, CLEC4M, LINC01260, VSTM4, IFNL3, RELL2, PSMD13, VAMP4, TBC1D4, SBSPON, OR4K2, JHY, ARHGEF15, AZU1, HENMT1, CCDC70, RAB4A, NEUROG1, EPRS1,
GLMP, FLJ45482, BCL11A, OR52W1, CNGB1, HOXB-AS3, HASPIN, CCDC127, HSD17B11, EEF1E1, LOC286359, SCN4B, SPNS2, LOC554207, DDX19A, DACH1, CR2, LINC00608, LUZP1, C2, DLX3, OR5F1, YIPF2, LINC01120, CFDP1,
ACSL6, SOX17, DIABLO, EEF2KMT, GCLM, RAB42, SLC8A3, MON1B, WNT3, FAM74A1, SLC36A4, SLC17A3, MAP2K7, LOC131055, AMN, LHFPL7, CCL21, ATP5PB, RANGAP1, ZMIZ1, PPT1, CETP, MRPS35, PRR16, IL17REL,
RNF157, RNF20, SHC4, GDAP1, KCNK6, ATAD1, ATP5ME, CAST, REXO2, KIAA1549, SNAI1, GPR12, C19orf12, KLK14, SLC34A2, INPP5K, PFDN1, KRTAP4-12, ERICH5, ENOX1, MAMSTR, MIR205HG, CCL22, ABCG8, SLC6A19,
HSPB2, CRKL, TCAF1, SEMG2, CHMP4C, DHRS7B, MEAK7, LOC648987, LTBP4, LINC00997, MAP3K7, KGD4, OR2T12, KLHDC7A, MX1, LINC02249, LIMS2, XCR1, HTATIP2, SAMD9, KIF23, SCARF1, ENDOD1, CDR1, HAS1,
RSL24D1P11, TMEM141, TBATA, AMDHD1, SCRT2, KRTAP6-3, LOC124685, FBXO2, SPEF1, OR1K1, P2RX3, CSF1, TSPY1, CERK, KCNN4, FKBP2, MRGPRX4, ZC3H7B, INAFM1, MYLK, LOC100129852, ARHGAP39, MIR646HG, HOXA7, NDUFS1,
URM1, NKIRAS1, CRIPTO, PPP1R2, PRRX2, SNCG, TMEM175, HSDL1, ATP5PO, MRPL15, KLHDC8A, SLC16A5, SPANXA2-OT1, CHIA, LOC401021, HUWE1, MMEL1, PSMC3IP, C3AR1, GHRL, SPATA2L, KLHDC10, RABAC1, PPP2CA, SSC4D,
ADPGK, CEND1, PRR4, ULK4P3, EPB41L4A-AS2, CYP2W1, SLC35E3, PRKACA, MAP9, ALKBH6, NDUFB4, MIOX, MXRA7, ANKRD18A, HCN4, PPP1R12B, CPS1-IT1, DNAJC5, DYNLT3, ACE, PTGES, CRNN, CTXN2, SVOPL, FRMD1,
LRRC45, CLCN6, SLC39A8, GPANK1, LOC340085, MRGBP, ALDH1B1, AGMO, ESPL1, CDK3, TRAF1, HSPD1, KRTAP12-3, LOC388692

Low expression (113):
- TET2 (tet methylcytosine dioxygenase 2)
- FRMD6 (FERM domain containing 6)
- ZNF618 (zinc finger protein 618)
- ADNP (activity dependent neuroprotector homeobox)
- SNTG1 (syntrophin gamma 1)
- TCTN1 (tectonic family member 1)
- FGF13 (fibroblast growth factor 13)
- GNG2 (G protein subunit gamma 2)
- MDGA1 (MAM domain containing glycosylphosphatidylinositol anchor 1)
- MAP3K5 (mitogen-activated protein kinase kinase kinase 5)
- MED13 (mediator complex subunit 13)
- AKIP1 (A-kinase interacting protein 1)
- RAB3B (RAB3B, member RAS oncogene family)
- PTPRG (protein tyrosine phosphatase receptor type G)
- RALYL (RALY RNA binding protein like)
- SPTSSA (serine palmitoyltransferase small subunit A)
- POLR3GL (RNA polymerase III subunit GL)
- DTWD1 (DTW motif tRNA-uridine aminocarboxypropyltransferase 1)
- CHSY1 (chondroitin sulfate synthase 1)
- SMIM15 (small integral membrane protein 15)
- MOB1B (MOB kinase activator 1B)
- RSPRY1 (ring finger and SPRY domain containing 1)
- IGFBP5 (insulin like growth factor binding protein 5)
- EGLN1 (egl-9 family hypoxia inducible factor 1)
- CNOT6 (CCR4-NOT transcription complex subunit 6)
- GASK1B (golgi associated kinase 1B)
- FJX1 (four-jointed box kinase 1)
- SLC60A2 (solute carrier family 60 member 2)
- LOC440434
- ATF1 (activating transcription factor 1)
- SORCS3 (sortilin related VPS10 domain containing receptor 3)
- MIB1 (MIB E3 ubiquitin protein ligase 1)
- NYAP2 (neuronal tyrosine-phosphorylated phosphoinositide-3-kinase adaptor 2)
- ITGAE (integrin subunit alpha E)
- KCTD15 (potassium channel tetramerization domain containing 15)
- TRIB2 (tribbles pseudokinase 2)
- PCDHGB4 (protocadherin gamma subfamily B, 4)
- ASIC2 (acid sensing ion channel subunit 2)
- NR2F1-AS1 (NR2F1 regulatory antisense RNA 1)
- MDK (midkine)
- TUT4 (terminal uridylyl transferase 4)
- BCR (BCR activator of RhoGEF and GTPase)
- ENKD1 (enkurin domain containing 1)
- ILKAP (ILK associated serine/threonine phosphatase)
- SPHKAP (SPHK1 interactor, AKAP domain containing)
- PPP1CC (protein phosphatase 1 catalytic subunit gamma)
- RNF112 (ring finger protein 112)
- P4HA2 (prolyl 4-hydroxylase subunit alpha 2)
- ANAPC16 (anaphase promoting complex subunit 16)
- MEX3C (mex-3 RNA binding family member C)
- ANKRD6 (ankyrin repeat domain 6)
- GNG4 (G protein subunit gamma 4)
- SMC1A (structural maintenance of chromosomes 1A)
- GSE1 (Gse1 coiled-coil protein)
- FLRT3 (fibronectin leucine rich transmembrane protein 3)
- ARL5A (ARF like GTPase 5A)
- EGFEM1P (EGF like and EMI domain containing 1, pseudogene)
- OPCML (opioid binding protein/cell adhesion molecule like)
- SBF2 (SET binding factor 2)
- INPP4B (inositol polyphosphate-4-phosphatase type II B)
- PBX1 (PBX homeobox 1)
- CTNNB1 (catenin beta 1)
- PLPP5 (phospholipid phosphatase 5)
- CTDSPL (CTD small phosphatase like)
- KCNAB1 (potassium voltage-gated channel subfamily A regulatory beta subunit 1)
- KCND3 (potassium voltage-gated channel subfamily D member 3)
- GAD2 (glutamate decarboxylase 2)
- DDAH1 (dimethylarginine dimethylaminohydrolase 1)
- TAOK3 (TAO kinase 3)
- ZFYVE26 (zinc finger FYVE-type containing 26)
- ECHDC2 (enoyl-CoA hydratase domain containing 2)
- SEL1L3 (SEL1L family member 3)
- CRLS1 (cardiolipin synthase 1)
- NTRK2 (neurotrophic receptor tyrosine kinase 2)
- LYRM2 (LYR motif containing 2)
- RNF180 (ring finger protein 180)
- ASIC4 (acid sensing ion channel subunit family member 4)
- H3C10 (H3 clustered histone 10)
- POFUT3 (protein O-fucosyltransferase 3)
- TEKT2 (tektin 2)
- SARM1 (sterile alpha and TIR motif containing 1)
- SLC32A1 (solute carrier family 32 member 1)
- ZNRF3 (zinc and ring finger 3)
- FER (FER tyrosine kinase)
- ZNRF2P1 (zinc and ring finger 2 pseudogene 1)
- MERTK (MER proto-oncogene, tyrosine kinase)
- FGD6 (FYVE, RhoGEF and PH domain containing 6)
- SSBP2 (single stranded DNA binding protein 2)
- PPP4R3B (protein phosphatase 4 regulatory subunit 3B)
- RIDA (reactive intermediate imine deaminase A)
- TRIP4 (thyroid hormone receptor interactor 4)
- FAT3 (FAT atypical cadherin 3)
- UNC5D (unc-5 netrin receptor D)
- H3C7 (H3 clustered histone 7)
- KLHL5 (kelch like family member 5)
- MLLT3 (MLLT3 super elongation complex subunit)
- EPB41L4B (erythrocyte membrane protein band 4.1 like 4B)
- UCHL3 (ubiquitin C-terminal hydrolase L3)
- PUM2 (pumilio RNA binding family member 2)
- RRAGD (Ras related GTP binding D)
- HECTD2 (HECT domain E3 ubiquitin protein ligase 2)
- INTS6L (integrator complex subunit 6 like)
- USP46 (ubiquitin specific peptidase 46)
- VSTM2L (V-set and transmembrane domain containing 2 like)
- MAGI2 (membrane associated guanylate kinase, WW and PDZ domain containing 2)
- GAD1 (glutamate decarboxylase 1)
- TSPAN4 (tetraspanin 4)
- H3C8 (H3 clustered histone 8)
- VHL (von Hippel-Lindau tumor suppressor)
- MTNAP1 (mitochondrial nucleoid associated protein 1)
- FZD1 (frizzled class receptor 1)
- PDE10A (phosphodiesterase 10A)
- ZC3H7A (zinc finger CCCH-type containing 7A)
